Organism: Homo sapiens
Source: CellMarker 2.0
Tissue: Periodontal ligament
Condition: normal

Marker genes (3):
- PTPRC (protein tyrosine phosphatase receptor type C): reported as CD45; experiment (PMID 26468840)
- CD34 (CD34 molecule): experiment (PMID 26468840)
- PECAM1 (platelet and endothelial cell adhesion molecule 1): reported as CD31; experiment (PMID 26468840)

Cell type: Periodontal ligament stem cell, Periodontal ligament
Cell Ontology: CL:0000034
Papers: Comparing Viability of Periodontal Ligament Stem Cells Isolated From Erupted and Impacted Tooth Root. The Journal of craniofacial surgery 2015 (PMID 26468840)
